Gene set: Demyelinating Diseases
Species: Homo sapiens
Database: Harmonizome dataset CTD Gene-Disease Associations
Link: http://ctdbase.org/detail.go?type=disease&acc=MESH:D003711
Set type: disease
Association: gene-disease associations by manual literature curation
Measurement: association by literature curation

Genes (1373):
MOG, MAT1A, IGF1, MBP, TP53, SIRT1, QKI, PMP22, CASP3, BCL2, BAX, TNF, IL6, CASP8, CDKN1A, MYC, CCL2, CAT, APP, FAS, PARP1, DDIT3, IFNG, EGR1, CASP9,
IL1B, VEGFA, FOS, GADD45A, BCL2L1, ABCC1, CFLAR, JUN, RELA, CLU, ABCB1, HIF1A, SOD2, BIRC5, CASP7, TGFB1, ATF3, PTEN, ABCC2, ICAM1, S100A9, MAPK8, MDM2, CTNNB1, TNFSF10,
F2, COL6A3, S100A4, NFKBIA, SOD1, CDKN1B, NR3C1, GSTP1, AKT1, VCAM1, H2AX, ABCC3, HMOX1, ATF4, HERPUD1, SERPINE1, XIAP, NOS2, MMP3, STAT3, DUSP1, GSK3B, AIFM1, NFKB1, IL2,
TNFAIP3, S100A8, MTR, BBC3, GEM, BIRC3, MAPK3, SRC, CDK2, IL4, COL1A1, NRP1, CXCL8, BAD, CXCR4, PTGS2, XBP1, GJA1, E2F1, TAGLN, CDA, ALB, BTG2, CEBPB, BMP4,
SRGN, SPON1, EGR2, EDN1, COL1A2, TIMP1, MPO, CDH1, ERBB3, CALR, BNIP3, MDK, RGS2, CASP6, MAPK1, THBS1, RAC1, PRL, MT1E, HSPA5, TGM2, BIRC2, SERPINA3, UNG, RB1,
IL23A, FN1, MAPK14, COL3A1, CKB, GAD1, HSPA1B, PCNA, MAP3K8, GCLC, CDK1, F3, VCAN, FASLG, TFRC, MCL1, CTSB, MGMT, ID2, CASP4, C3, FKBP5, CD44, ABCG2, NFKB2,
GADD45G, KLF6, CYP3A4, HSPB1, TNFRSF10B, ALDH2, PRKCD, CXCL10, CCNE1, KLF5, BID, CCND1, EGFR, ATP2A2, TYMS, PLA2G4A, NFE2L2, RAMP1, PTK2B, IGFBP3, LDHB, NCF2, MMP9, IL12B, CYP1A1,
CCNG1, BCL2L11, RRM2, ITGAM, NQO1, HSPA8, CCNB2, CCND3, BDNF, SERPINB2, CCN2, ANGPT1, BDKRB1, NPY, TGFB2, POSTN, BAK1, IL1A, EIF4EBP1, PDE4B, CYP1A2, ITGA2, FOXO1, SGK1, ACTC1,
COL11A1, ATF2, TFPI, IFRD1, ITPR1, UBE2C, IL10, LCN2, EIF2AK3, SPP1, ADIPOR2, CCL11, MAP1LC3B, GPT, MYH6, DDIT4, TK1, FLT1, DUSP4, FASN, NPPC, CASP12, RGS16, CTSL, TAP1,
NID2, ABCB4, TPM1, FDFT1, CYP2C8, NOS3, MOK, DHFR, MMP2, TYMP, PRC1, CP, IGFBP5, PLAU, GFAP, EDNRA, TFAP2A, CA12, COL8A1, TGFBR3, EGF, CCNB1, LGALS3, TUBB3, SLCO4C1,
NOS1, ESR1, GAL, OGA, CRIP1, GCLM, EPHX1, FADS1, RGS1, HSPD1, PRKCE, STC2, RAD51, CYP1B1, GSTM1, AKT2, PPARG, CYCS, ITGB1, ABCB11, EPO, SLC22A7, CD68, ABCC5, TRIM2,
PCDH7, PTK2, GPNMB, CYBA, APEX1, COL4A1, LAMC1, FSHB, NGF, MAP2K1, MKI67, SERPINH1, ASNS, INS, ERN1, MMP1, CD38, CDKN2C, CCN1, JUNB, KRT8, SRXN1, CD36, CCL5, PLAT,
IL5, GDF15, KIFC1, MYH7, PPP1R15A, ITGA4, GRB10, EDNRB, STAT1, BRCA1, FGF5, SLC16A6, NPPA, XDH, VIM, FGF2, FBLN1, NR1I2, TFF3, GHR, IGFBP2, DIABLO, NUPR1, CRYAB, UBE2I,
MMP13, CTNND2, LIF, KLF4, PLTP, HBB, CYP2E1, PLAUR, ERBB2, ALDH1A1, ODC1, CDC6, TNFRSF1B, IGFBP1, GAMT, TFPI2, SP1, MATN2, CPT1A, ALAS2, CAV1, TAC1, AURKA, CD14, COL6A1,
IGF1R, INSR, BCAT1, LHB, ATF5, RCAN1, PRLR, SQSTM1, CCNE2, TRIB1, ACTA2, HMGCS2, FOSB, CXCL12, REL, PLP1, PTGS1, EGR3, LPIN1, FOXO3, CCNA2, WNT4, AVP, IRF1, CKM,
FKBP1B, LBH, NR1I3, SLC12A3, LAMA2, ABCC4, MTHFD2, NES, MCM7, CLDN4, PRNP, SPARC, G6PC1, TXNRD1, KCNA5, PER1, LBP, FOLR1, JUND, CD52, BMP7, CASP2, ADA, RGS4, MTOR,
TGFBR2, UBC, HMMR, MAFF, RGS13, ISLR, CNOT7, NFE2L1, IL17RB, GBP1, SEMA3C, LDHA, EFNA1, TNFRSF1A, FBXO32, TIMP3, EMP2, FNBP1, TNFRSF11B, SMAD7, GSTT1, DNMBP, HTR2A, CYP2C9, FSCN1,
FCGR2A, ANXA2, ARNT, SPHK1, COL6A2, DSC2, ADRB3, POMC, CHUK, IGFBP4, TERT, ERBB4, SLC20A1, MAP2K2, LPO, ETFB, DUSP2, DKK1, PPP1R1B, TOP2A, IER3, G6PD, IRS1, NFIL3, SAT1,
TLR4, IGF2, GLDC, CXCL1, MAP3K6, ANXA1, GRN, SLC30A1, GJB1, MARCKS, MMP12, CSF1, PPARA, PRDX5, AGT, PDK1, UCHL1, BAG3, CHEK2, IL1RN, GPX3, SLCO2A1, DCN, HSD17B4, DPP4,
HRAS, ITGB3, CXCL9, ATP5F1B, ATP1B1, EPOR, BAMBI, CYP2B6, VDR, ACO2, BUB1B, PIM1, SOCS3, TPD52, IVNS1ABP, LAMA3, SELE, CNR1, AREG, OLFML3, RYR2, IFITM1, ZBTB16, CXCL5, TNC,
SYTL2, ST3GAL2, STAR, ATP1A1, PPL, ANKRD1, BACH1, TFF1, ENC1, ACKR3, GCNT1, PLEKHA2, FADS2, TRIB3, EPAS1, SMAD2, MAPT, CHEK1, HSPA1A, BECN1, HMGB2, GSN, TCF21, GFI1, SIVA1,
GUCY1B1, LMCD1, LUM, SRM, G0S2, TSC22D3, POR, EPHA2, ITGB5, SFRP2, COL5A2, TF, RGL1, FMOD, NCOA3, MCAM, CYP27B1, RPS6KA3, B2M, CITED2, DNAJB9, FGA, LGALS1, NAMPT, MSMO1,
ABCD3, OSMR, EFNB2, AQP5, AR, LMNA, MCM6, CTSD, MAPK9, ACADL, EIF2S1, C1QA, ADD3, RPS6KB1, FOSL1, CCL3, A2M, GPX4, MAP2K4, TEK, MLLT3, LTBP2, AP1G1, SATB1, CYP7A1,
CDKN1C, NFAT5, DNAJB1, NOL3, PPP2CA, FMO1, OXT, SPRED1, NCF4, SRI, VASN, BCL3, MAP2K3, SERPINE2, TNNI3, AHNAK, NR5A2, MAPK10, NR4A2, MYBL2, FLRT2, PKIA, REV3L, COL15A1, SHISA2,
CD163, RPL6, S100A11, SLC22A6, SOD3, ALAD, PF4, KCNMA1, PHLDA3, LIG1, CSF2, WNT11, PTPN13, PDK4, PRDX2, RAF1, FHL1, CCL7, FGD4, FGF21, LOX, ITGB4, FHL2, ADRB2, PDGFA,
UGT1A1, SDC2, ALCAM, LAMC2, CDC14B, ARL4C, PPP1R2, TJP3, ADAMTS9, CES2, C1QB, NDRG2, SLC4A8, TMEM200A, RORA, POU5F1, MEF2C, AKAP12, FANCC, CCL20, ACVR2B, PSD3, UCK2, SMPDL3A, PRKCA,
ITGA5, PDGFB, NRIP1, CAV3, TRAF5, OGN, NEXN, MYOF, DMD, RBP4, KIF23, AOX1, GRIN3B, COCH, ANGPTL2, MYL1, CFD, COL18A1, SFN, FGF7, GBP2, PKM, PRKCB, SESN1, FCGR2B,
CDKN2A, KCTD12, TANK, COX17, ABLIM1, FOXP3, TRPV2, HSD11B2, APAF1, SMAD3, CDC20, GPX2, CTSS, NEDD9, MYB, TMEM134, ART5, PRR15L, EPCAM, SDC4, CD151, P4HA2, CYBB, CYP11A1, ANXA4,
UGCG, ABCC6, SULT1A1, TGFA, CSE1L, L1CAM, SCD, CFB, MAP2, S100A10, ASS1, NME1, PRKCZ, APOE, TLR2, CD83, PECAM1, CREB3L4, SLC19A2, ARHGEF7, CYC1, EFHD1, PNPLA3, ID1, HK2,
NTF3, PTGER4, FYN, EVI2A, NBL1, ADCY7, MME, SPARCL1, EIF4E, FAM234B, TXNIP, CSF3, GJB2, PLCG1, HAND2, MIR15A, CARM1, HDAC4, RBBP8, SKP2, PLPP3, FOSL2, GAS6, HSPA2, PLG,
SREBF1, HAVCR1, AFP, TGFBI, GDNF, MAPK13, DICER1, CAPRIN1, RUNX3, GLI1, IL17A, SOCS2, GATA3, AICDA, FANCI, SIGMAR1, CLDN1, CLDN7, ST3GAL5, TNNC1, STAT4, GSR, EEF1A1, PHGDH, GSTO1,
PER2, NUSAP1, FCER1G, FZD7, SPSB1, THBS2, ECH1, NDRG1, GUSB, IL15RA, PDCD4, MAP2K6, MT-CO2, CDCA7, SLC25A1, NCF1, JAK1, GAP43, CDK4, PCK1, TH, SERINC3, SLIT2, DBN1, BCAR3,
FABP3, PDCD11, WNK4, CPXM1, SYBU, DNAJA1, KRT19, CCND2, ARL6IP5, CHI3L1, RPS27L, FADD, HNRNPH1, NME2, HGF, PDPK1, UBL3, GSTM3, SLC22A5, LILRB3, BTK, RBMS3, ANXA3, PLK1, CD8A,
CDC25B, ATM, NOCT, SPON2, PIGA, IRF9, PHYH, DST, PDLIM7, LY6E, ARHGAP45, PMAIP1, SCARB1, FGB, HDAC1, IHH, CD80, ZFP36L2, CSRP3, ENPP2, NTRK2, HNF4A, RAB31, HES1, BHLHE40,
ELOVL6, TIMP2, UCP2, PPIF, ITGB6, CHKA, CDH11, AK1, RPS6KA1, ASPH, AIF1L, SIPA1L1, KAZN, PBX3, HLA-DRA, CTSH, TUBA4A, MELK, NAT1, PDGFRA, TRAF2, MTUS1, TCF19, CAPG, ELF3,
CXCR6, MCM2, MT1G, TOB1, CD86, AXIN1, MPC2, P2RX7, ACADM, ISG20, SLC22A1, EHF, TUBB, SH3YL1, WARS1, GRIA2, WIPI1, SRSF1, GSTA4, BUB3, STAMBPL1, AURKB, INHBA, MAP1A, DCAF8,
EFNA5, CAPN6, BAG1, PSRC1, CSK, ITGB2, F2R, MMP14, FGFR1, SLC2A3, HMGA2, PTCH1, LPAR1, ALAS1, AQP1, NR4A1, SLC16A1, ABCC11, KRT86, GTPBP4, SCAF11, GABRP, MAPKAPK2, S100P, PSAP,
MT2A, MTHFR, CTH, KDR, BMP2, BMAL1, DUSP10, SLC6A6, SLC25A4, HTRA1, TK2, CEP57, KCNE3, SCARA5, PRKAG2, ADAM12, PLLP, SULT2A1, WAS, ABCA1, DEPTOR, RERG, GPX1, SEMA4D, KRT17,
CGA, ZFP36L1, SLC25A20, FMO3, SQLE, IL1R1, SLC3A2, RELN, GRIA3, NR2F2, CXCL14, RUNX1, KLK6, TRERF1, CD180, GSTM2, IL24, GABRB3, APOD, AK4, THY1, SMAD4, MUC1, HNRNPA2B1, GSTA3,
PLOD2, ECHS1, ARHGDIA, RNASE4, SOCS1, MED13L, PRTN3, SLC14A2, SAMHD1, GPRC5C, WSB2, SGK3, PPARD, SELP, IKBKG, PIK3R1, RRAD, RPS6, NFIB, PDGFRB, MAT2A, DNAJB5, NMU, SLC2A1, CD24,
ITGB7, THNSL2, LZTFL1, CENPA, CEBPD, PYGO1, IL15, IDH2, CYP3A7, ANPEP, CXCL2, SLC17A6, NMI, CCAR1, GRIK2, MMP16, GRM2, SCG2, OLR1, NEK4, PTPRR, SEMA3B, CDO1, WNT5A, GRIN1,
CD40, RUNX2, GLUL, GAPDH, SLC1A5, MAOB, IL18, KIF3A, AQP2, STMN1, FGF12, FOXC1, QPCT, NPTX2, BMP5, EVL, SLC3A1, DRAM1, GRB7, SYP, ZEB1, LINC00312, PLA2G7, SLC27A2, ETS1,
NT5E, RNF150, ACTA1, PROM1, P2RX2, TBX21, RARA, MRPS18B, PIK3C2A, IFI44L, SCG5, ASIC2, TUBA8, CSF2RA, PDLIM3, RBM14, CYP4A11, NFKBIZ, STAT5A, NREP, SLC29A1, WT1, E2F8, ID3, ADRB1,
ITGA6, KLF2, KPNA2, IGFBP6, KITLG, ISG15, MAF, MPZ, PDLIM5, LRBA, RTKN, GPM6A, ACACA, SLC38A2, MAD2L1, MYCN, EIF5, NPPB, FABP1, STBD1, ADAM19, PITPNC1, ENTPD1, CAP2, SCYL1,
RASSF4, COLEC12, KEAP1, GH1, ACSL1, VWF, AQP9, CHAC1, SOX4, IFIT1, SLC1A3, CYP3A5, CD34, ABCA5, RPL32, CRABP1, ST14, FAM107A, FRMD4A, CPT2, DNMT1, RELB, STIP1, DES, PDIA4,
EAF2, LRP5, AVPI1, GALM, HMGN3, PLEC, GJA4, SMOC2, ST3GAL6, PLAC8, KRT23, LMNB1, TFAM, SLC19A1, MRPL27, EGFL6, SLC1A1, RAN, EMP1, CENPF, PCK2, ARC, CADPS2, AP1S1, COX6A1,
SLC47A1, FXYD3, NDRG4, XRCC1, PLA2G2A, AHR, TUBA1A, TAT, HSD17B2, MT1X, C1S, CPEB2, SOS1, CALB2, SMAD6, FZD5, F13A1, ARID5B, ARHGAP18, BST2, TSNAX, SEMA5B, CD55, CYP8B1, GSTM5,
LHX9, MAOA, HSP90B1, CPT1B, ALPL, IL2RG, FUBP1, IL4R, SERPINC1, CYLD, ATP7B, CMPK2, CDC25A, DDX21, EP300, KCND2, EZR, IL33R, BSCL2, TFAP2C, TNFSF4, PKP2, NTRK3, TLR7, ETFDH,
NCOA4, DACT1, CDK5R1, LIMA1, TSPAN8, IL1R2, THBD, CKS2, IRS2, KIT, PTPN5, TGFBR1, CHST7, UPK3A, PTH, TMEM132A, EI24, MANF, KLKB1, DKK3, CST6, NOG, ATP5F1D, PDCD5, FLNC,
TRIB2, SLC22A9, ATP2A1, DPYSL3, OXCT1, PELI1, SLCO3A1, PTPRO, TYROBP, RBP1, JAG1, KLF10, IL12A, BUB1, PFN2, ADAM8, SLC13A2, GAB1, MMD, PPP3R1, NFATC3, OLFM1, LTBP1, KRAS, APOBEC3C,
SCNN1A, PSAT1, COL9A1, FANCG, CAVIN3, GART, ATP5PO, RPL27A, TCF7L2, IMPA2, ARPC3, TMPRSS4, CEACAM6, CDC34, MAP3K5, BRCA2, MYO5A, FST, RET, RASA1, EIF3A, SERPINB9, LGALS8, SFXN1, COL7A1,
GPSM2, GSDME, BIN1, HMGCR, TPI1, FAM81A, HAND1, SLC46A1, SCUBE2, DSP, DHRS2, MEF2A, DDIT4L, DUSP8, ACSS2, CYP2D6, PPIB, MXI1, CAMK2N1, LRG1, FGD6, E2F3, PTPRK, ST3GAL1, SEMA4B,
MSTN, NAPSA, BHLHE41, CALY, CST8, KIF20A, DDC, TNFRSF10A, POLG, CCNG2, CASP10, MKNK2, CDKN3, NNT, CDK7, PCSK6, CACNA2D1, CCN3, MAP4K4, FBLN5, NFIC, CYP2A6, CYP27A1, KLF9, HSF1,
THRSP, IFT81, PDX1, SLC5A3, PBX1, IL6R, IRAK2, ACVR1B, IFNGR2, HAO2, PLA1A, QSOX1, H2BC21, EIF1, TIMELESS, CACNA1G, ZHX3, LOXL4, MEGF10, LRRC1, SEMA3F, RASA4, EIF3F, MAGEA6, HSP90AA1,
CAD, CDK5, CXADR, SHMT2, FGF10, PIK3R3, HRK, DLAT, COL4A2, GPC1, INHA, AGR2, NEFH, TSHB, SEC31B, CCR2, BTG1, SLC1A2, MRAS, FZD2, APLN, MDH2, RBPMS
